Phenotype: Shortening of all distal phalanges of the fingers
Species: Homo sapiens
Database: Human Phenotype Ontology gene annotations
Description: Hypoplasia of all of the distal phalanx of finger.
Identifier: HP:0006118
Synonyms: Shortening of all outermost bones of the fingers
Parent terms: is a Short distal phalanx of finger

Genes with this phenotype in their diseases (16):
- ALG6 (ALG6 alpha-1,3-glucosyltransferase): ALG6-CDG (ORPHA:79320, occasional)
- BRF1 (BRF1 general transcription factor IIIB subunit): cerebellar-facial-dental syndrome (OMIM:616202, 1/6)
- GGCX (gamma-glutamyl carboxylase): Hereditary combined deficiency of vitamin K-dependent clotting factors (ORPHA:98434, occasional)
- GLI3 (GLI family zinc finger 3): Pallister-Hall syndrome (OMIM:146510, 12/13)
- MGP (matrix Gla protein): Keutel syndrome (OMIM:245150, 20/20)
- PGAP2 (post-GPI attachment to proteins 2): Hyperphosphatasia-intellectual disability syndrome (ORPHA:247262, very frequent); hyperphosphatasia with impaired intellectual development syndrome 3 (OMIM:614207, 2/2)
- PGAP3 (post-GPI attachment to proteins phospholipase 3): Hyperphosphatasia-intellectual disability syndrome (ORPHA:247262, very frequent)
- PHF6 (PHD finger protein 6): Borjeson-Forssman-Lehmann syndrome (OMIM:301900)
- PIGL (phosphatidylinositol glycan anchor biosynthesis class L): Hyperphosphatasia-intellectual disability syndrome (ORPHA:247262, very frequent)
- PIGO (phosphatidylinositol glycan anchor biosynthesis class O): Hyperphosphatasia-intellectual disability syndrome (ORPHA:247262, very frequent); hyperphosphatasia with impaired intellectual development syndrome 2 (OMIM:614749, 3/3)
- PIGV (phosphatidylinositol glycan anchor biosynthesis class V): Hyperphosphatasia-intellectual disability syndrome (ORPHA:247262, very frequent)
- PIGW (phosphatidylinositol glycan anchor biosynthesis class W): Hyperphosphatasia-intellectual disability syndrome (ORPHA:247262, very frequent)
- PIGY (phosphatidylinositol glycan anchor biosynthesis class Y): Hyperphosphatasia-intellectual disability syndrome (ORPHA:247262, very frequent); hyperphosphatasia with impaired intellectual development syndrome 6 (OMIM:616809, 2/2)
- POR (cytochrome p450 oxidoreductase): Congenital adrenal hyperplasia due to cytochrome P450 oxidoreductase deficiency (ORPHA:95699, occasional)
- VKORC1 (vitamin K epoxide reductase complex subunit 1): Hereditary combined deficiency of vitamin K-dependent clotting factors (ORPHA:98434, occasional)
- VPS35L (VPS35 endosomal protein sorting factor like): Ritscher-Schinzel syndrome 3 (OMIM:619135, 2/2)

Genes in whose patients this phenotype was looked for and not seen (1):
- PGAP3 : hyperphosphatasia with impaired intellectual development syndrome 4 (OMIM:615716, 0/5)
